# Brunoni syndrome

Organism: Homo sapiens
Source: Enrichr library Rare Diseases AutoRIF ARCHS4 Predictions
Set type: genes associated with a disease
Resource: https://amp.pharm.mssm.edu/geneshot/

Genes (199):
GTF3C1, KANK2, FAM168B, SERPINH1, ANXA6, NOP9, WWC2, RPS6KA2, ZNF768, OGDH, SELENON, MYBPC3, LAMA2, TSPAN9, PLEKHM2, MFGE8, CKAP4, CD248, CTIF, ADGRA2, MYL9, NPLOC4, SNX33, ADCY5, KIRREL1,
PXDN, LRRC59, FLII, ACTN1, MPRIP, DYNC1H1, SCAF1, WNK1, ATP2B4, MYZAP, PARVA, CAVIN1, MRC2, ATP2A2, DAG1, ZFP91, NOMO3, SETD7, ARHGAP35, TIMP2, CNOT12, CLIC4, ZBTB47, ARHGEF17, VASN,
SLC41A1, RP11-415I12.2, CHPF2, SKI, PICALM, TNS1, TRIO, EIF4G1, ADCY6, EPAS1, LAMC1, ANKRD52, DLST, EVC, HDLBP, LIMS2, DDR2, ZCCHC24, HIRA, LMNB2, SENP3, UBE3C, MYO1C, FSTL1, SRCAP,
LAMB2, KIF13A, NFE2L1, GATAD2A, NCOR2, GCN1, MFN2, RHOQ, COL6A1, ZDHHC5, NDST1, EFEMP2, RAD23B, IPO7, SEC61A1, MXRA8, NID1, SLC4A2, PLN, SORBS1, FLNA, PDGFRB, POPDC2, KDM5C, TBC1D2B,
LAMB1, MRAS, GAS6, CDC42BPB, CRTAP, LARP1, AP3D1, CD81, HUWE1, VCL, COL16A1, KHSRP, PRKACA, MYL3, UPF1, SRRM2, BLTP2, SBF1, U2AF2, MYL4, NEK7, MYL7, ACIN1, EPB41L2, ABL1,
ALPK2, PALM2AKAP2, CRIM1, TFE3, KIF1C, SPTBN1, MYH9, NOTCH2, COL5A1, HSPB7, NID2, UBR4, MYH6, COL18A1, COL6A2, COL4A2, TLN1, STRN, CLUH, BPNT2, GANAB, TRIP12, HNRNPL, ANO6, FBXL19,
SYDE1, ZC3H7B, FKBP10, TEAD1, KPNB1, SMG5, PCOLCE2, SNX18, TRRAP, SLC12A4, TNS2, TAOK2, ACO1, PRPF8, DENND5A, CYTH3, COL12A1, ARHGEF11, TRAM2, EEF2, JCAD, SCN5A, AKT1, PIEZO1, FERMT2,
EHD2, MAP4, SH3PXD2A, PRRC2A, GPR107, MTOR, MYOCD, INPPL1, STRN4, PBX2, PPP1R12C, FBLN2, ITGA7, SUPT6H, ITGB1, SZRD1, SLC39A7, CARM1, NACC1, HEG1, LRP1, RAB11FIP5, HNRNPUL1, MEGF8
